# abnormal chest morphology

Organism: Mus musculus
Source: Mouse Genome Informatics, Mammalian Phenotype annotations of single-gene genotypes

any structural anomaly of the part of the body between the neck and the abdomen

Genes whose perturbation gives this phenotype (9):
- Slc35d1 (solute carrier family 35 (UDP-glucuronic acid/UDP-N-acetylgalactosamine dual transporter), member D1): Slc35d1<tm1Hko>/Slc35d1<tm1Hko> PMID:17952091
- Ptpn11 (protein tyrosine phosphatase, non-receptor type 11): Ptpn11<tm4.2Bgn>/Ptpn11<+> PMID:21339643
- Hspg2 (perlecan (heparan sulfate proteoglycan 2)): Hspg2<tm1Ref>/Hspg2<tm1Ref> PMID:12814946
- Cilk1 (ciliogenesis associated kinase 1): Cilk1<tm1.1Zfu>/Cilk1<tm1.1Zfu> PMID:29098359
- Col2a1 (collagen, type II, alpha 1): Col2a1<tm1Prc>/Col2a1<tm1Prc> PMID:11680679; Col2a1<tm1Dshh>/Col2a1<tm1Dshh> PMID:24475193
- Hoxb4 (homeobox B4): Hoxb4<tm1Bay>/Hoxb4<tm1Bay> PMID:8097432
- Col1a1 (collagen, type I, alpha 1): Col1a1<tm1.1Jcm>/Col1a1<+> PMID:10608859
- Tbx18 (T-box18): Tbx18<tm1.1Mwmy>/Tbx18<tm1.1Mwmy> PMID:24016759
- Loxl3 (lysyl oxidase-like 3): Loxl3<tm1.1Jgao>/Loxl3<tm1.1Jgao> PMID:26307084

Further genes annotated to more specific terms (33):
Acan, Atr, b2b2966Clo, b2b3077.2Clo, b2b3077Clo, Cacna1s, Ccn2, Ccn3, Ccp110, Cisd2, Creb3l2, Dnah11, Fbn1, Fgf18, Fgfr3, Fgfrl1, Foxh1, Ifng, Itpk1, Lama5, Nckap1l, Nf1, Nkx2-1, Nkx3-2, Pdgfa,
Ptch1, Pthlh, Ripply2, Ryr1, Sox11, Sox5, Uncx, Wnt5a

Identifier: MP:0004134
Synonyms: abnormal thorax morphology
Parent terms: is a growth/size/body region phenotype
Child terms with annotated genes: enlarged chest (5); abnormal thoracic cavity morphology (28); pectus excavatum (5); pectus carinatum (1)
